Organism: Bos taurus
Source: Gene Ontology annotations
Aspect: biological process
Evidence codes: IBA biological aspect of ancestor; IEA electronic annotation; ISS sequence or structural similarity

Genes annotated directly (3):
- PUS7 (pseudouridine synthase 7): involved in, IEA; ISS
- PUS3 (pseudouridine synthase 3): involved in, IBA
- PUS1 (pseudouridine synthase 1): involved in, IBA

Genes annotated directly: involved in, IEA (6):
- PUS7L (pseudouridine synthase 7 like)
- RPUSD2 (RNA pseudouridine synthase domain containing 2)
- RPUSD3 (RNA pseudouridine synthase D3)
- RPUSD4 (RNA pseudouridine synthase D4)
- TRUB1 (TruB pseudouridine synthase family member 1)
- TRUB2 (TruB pseudouridine synthase family member 2)

GO term: mRNA pseudouridine synthesis
The intramolecular conversion of uridine to pseudouridine in an mRNA molecule.
Identifier: GO:1990481
Synonyms: mRNA pseudouridylation
Parent terms: is a pseudouridine synthesis; is a mRNA modification
